Organism: Homo sapiens
Source: DisGeNET, all sources
Class: Disease or Syndrome

Score 0.3 or more (13):
TSPO, GABRA1, GABRB1, GABRG2, GC, GLUL, LTA, MAOA, MAOB, NOS1, OPRM1, PRKDC, TNF

Disease: Fulminant Hepatic Failure with Cerebral Edema
UMLS: C0751197
